Organism: Macaca mulatta
Source: Gene Ontology annotations
Aspect: biological process
Further genes annotated only to more specific terms: 376
Evidence codes: IBA biological aspect of ancestor; IEA electronic annotation

Genes annotated directly (2):
- CADM1 (cell adhesion molecule 1): involved in, IBA; IEA
- CRTAM (cytotoxic and regulatory T cell molecule): involved in, IEA

GO term: detection of stimulus
The series of events in which a stimulus is received by a cell or organism and converted into a molecular signal.
Identifier: GO:0051606
Synonyms: stimulus detection
Parent terms: is a response to stimulus
Child terms with annotated genes: detection of external stimulus (65); detection of abiotic stimulus (65); detection of chemical stimulus (296); detection of biotic stimulus (28); detection of stimulus involved in sensory perception (311)
